microRNA set: mmu00592 alpha Linolenic acid metabolism
Species: Mus musculus
Database: miEAA, miRWalk Pathways mature

microRNAs (4):
mmu-miR-124-3p, mmu-miR-26a-5p, mmu-miR-758-3p, mmu-miR-9-5p
